# PTGIR -> IL6 Production

Organism: Homo sapiens
Source: Enrichr library Elsevier Pathway Collection
Set type: genes taking part in a curated pathway
Resource: http://www.transgene.ru/disease-pathways/

Genes (17):
- BRAF (B-Raf proto-oncogene, serine/threonine kinase)
- CREB1 (cAMP responsive element binding protein 1)
- GNAQ (G protein subunit alpha q)
- GNAS (GNAS complex locus)
- IL6 (interleukin 6)
- ITPR1 (inositol 1,4,5-trisphosphate receptor type 1)
- MAP2K1 (mitogen-activated protein kinase kinase 1)
- MAP2K2 (mitogen-activated protein kinase kinase 2)
- MAPK1 (mitogen-activated protein kinase 1)
- MAPK3 (mitogen-activated protein kinase 3)
- MAPKAPK2 (MAPK activated protein kinase 2)
- PLCB1 (phospholipase C beta 1)
- PTGIR (prostaglandin I2 receptor)
- RAF1 (Raf-1 proto-oncogene, serine/threonine kinase)
- RAP1A (RAP1A, member of RAS oncogene family)
- RASGRF1 (Ras protein specific guanine nucleotide releasing factor 1)
- RASGRP1 (RAS guanyl releasing protein 1)
